Organism: Homo sapiens
Source: Harmonizome dataset HMDB Metabolites of Enzymes
Set type: metabolite
Association: protein-metabolite associations by manual literature curation
Measurement: association by literature curation

Genes (34):
APOA1, APOA4, APOA5, APOB, APOC3, APOE, CD36, CEL, CES1, CETP, CPT1A, CPT1B, CPT2, DGAT1, DGAT2, LIPA, LIPC, LIPE, LIPF, LIPG, LPL, MGLL, MOGAT1, MOGAT2, MOGAT3,
MTTP, P4HB, PLB1, PNLIP, PNLIPRP1, PNLIPRP2, PNPLA3, PNPLA4, SLC27A1

Gene set: TG(20:5(5Z,8Z,11Z,14Z,17Z)/24:0/20:5(5Z,8Z,11Z,14Z,17Z))
Link: http://www.hmdb.ca/metabolites/HMDB55709
